Gene set: 7-(benzylamino)-1,3,4,8-tetrahydropyrrolo(4,3,2-de)quinolin-8(1H)-one
Species: Homo sapiens
Database: Harmonizome dataset CTD Gene-Chemical Interactions
Link: http://ctdbase.org/detail.go?type=chem&acc=C553817
Set type: chemical
Association: gene-chemical associations by manual literature curation
Measurement: association by literature curation

Genes (12):
TP53, PARP1, CDK2, CDK6, E2F1, CASP9, CASP3, MDM2, BAX, CDK4, CASP8, CCND1
